Organism: Mus musculus
Source: Enrichr library MGI Mammalian Phenotype 2017
Set type: genes associated with a phenotype

Genes (14):
- Tubb3 (tubulin, beta 3 class III)
- Id4 (inhibitor of DNA binding 4)
- Zic5 (zinc finger protein of the cerebellum 5)
- Shank3 (SH3 and multiple ankyrin repeat domains 3)
- Lhx2 (LIM homeobox protein 2)
- Slc20a2 (solute carrier family 20, member 2)
- Ppargc1a (peroxisome proliferative activated receptor, gamma, coactivator 1 alpha)
- Rfx4 (regulatory factor X, 4 (influences HLA class II expression))
- Bbs4 (Bardet-Biedl syndrome 4)
- Tmem67 (transmembrane protein 67)
- Zic3 (zinc finger protein of the cerebellum 3)
- Bbs2 (Bardet-Biedl syndrome 2)
- Ocln (occludin)
- Tubb2b (tubulin, beta 2B class IIB)

Set: MP:0006007 abnormal basal ganglion morphology
